Gene set: cholesterol binding (GO:0015485)
Species: Caenorhabditis elegans
Database: WormEnrichr library GO Molecular Function GeneRIF Predicted zscore
Set type: genes predicted for the term from their co-expression with genes already linked to it

Genes (200):
unc-13, tpa-1, sma-9, frm-8, ptp-1, T28D6.4, qui-1, ceh-18, exc-7, ZK265.7, H11E01.3, kin-1, dyc-1, ptp-3, F54E4.3, ckk-1, bug-1, F46G10.2, gbb-2, abts-3, unc-36, jph-1, K09E4.4, unc-41, mec-7,
mfsd-6, soc-2, plc-1, nep-26, rbf-1, unc-2, K02A6.3, nhr-3, gfrl-1, T13H5.1, kcc-2, nlp-99, F21C10.3, lev-10, C11E4.6, exc-5, C06E7.2, twk-43, tyra-3, unc-83, F20D6.8, ZC190.4, fbxl-1, jip-1, npr-28,
mef-2, mab-31, ubc-17, K02F2.5, trk-1, gpcp-1, F43B10.1, dyn-1, tmc-1, hif-1, kin-29, nep-21, tax-6, lin-59, lgc-39, rhgf-1, Y73F8A.5, nhr-88, ckr-2, dnbp-1, T23F2.2, aex-3, unc-104, ZC581.9, shk-1,
dmsr-8, slo-1, apt-9, pitp-1, klp-4, F28C1.3, dop-5, C34F6.10, F57C7.4, W05F2.7, rgs-6, slo-2, exp-2, unc-9, cle-1, kcnl-3, pdfr-1, rig-3, npr-2, tmem-132, F32B5.7, aat-5, nlp-21, T28D6.5, mec-18,
unc-77, nhr-40, mec-1, mpz-1, glr-5, unc-80, unc-53, acy-3, nssp-70, gsa-1, snt-4, grk-1, F21D12.3, atgp-1, dep-1, unc-18, egl-2, nca-2, clip-1, sipa-1, cha-1, daf-7, egl-30, sad-1, cab-1,
T12A7.2, madd-4, gpr-158, unc-103, spv-1, frm-3, rpm-1, unc-14, H10E21.5, cca-1, daf-5, sphr-1, clh-2, bam-2, mgl-2, ZC443.3, nep-11, sem-4, scd-2, unc-43, gar-2, unc-16, kin-2, ZC443.4, camt-1,
F10E7.9, ilcr-1, DH11.5, pef-1, dgk-5, M02E1.1, nrx-1, F28E10.1, egl-19, gar-3, inx-1, unc-10, mec-9, tag-180, tom-1, egl-44, twk-17, F54G2.1, hlh-30, ncr-1, M117.1, pghm-1, C26D10.6, dop-2, egl-15,
saeg-1, F14B8.5, pgal-1, unc-73, F33G12.6, glb-24, magu-2, nlp-14, unc-79, B0198.3, unc-115, R05G6.10, hda-4, Y64G10A.7, W06H8.6, pde-4, dlk-1, lim-9, kcnl-1, unc-49, egl-8, K05F1.6, cpna-5, acy-1, nhr-1
